Darier Disease, Segmental
Rattus norvegicus, Rat Genome Database disease ontology annotations

Identifier: DOID:9001636
Parent terms: is a keratosis follicularis
Evidence codes: ISO sequence orthology

Genes annotated directly (1):
- Atp2a2 (ATPase sarcoplasmic/endoplasmic reticulum Ca2+ transporting 2): ISO from ClinVar
